CFAP298 (Homo sapiens): relations recorded in curated interaction databases

CFAP298 interacts with AKR7A2 (IntAct/BioGRID) [PMID 26496610]; ALOX12B (BioGRID) [PMID 33961781]; APP (BioGRID) [PMID 21832049]; ARG1 (IntAct/BioGRID) [PMID 28514442]; ASPRV1 (BioGRID) [PMID 26186194]; BAG1 (BioGRID) [PMID 33961781]; BAG2 (BioGRID) [PMID 33961781]; BAG3 (BioGRID) [PMID 23824909]; CALML5 (IntAct/BioGRID) [PMID 26186194, 28514442]; CDSN (IntAct/BioGRID) [PMID 26186194, 28514442, 33961781]; COPS5 (IntAct) [PMID 35914814]; CPA4 (IntAct/BioGRID) [PMID 26186194, 28514442, 33961781]; CTNNA1 (BioGRID) [PMID 26472760]; CTNNB1 (BIND/BioGRID) [PMID 15304487, 26472760]; CTPS1 (BioGRID) [PMID 35271311]; DENND4A (BIND) [PMID 14980218]; DSG1 (IntAct/BioGRID) [PMID 28514442, 33961781]; DUSP12 (BioGRID) [PMID 26344197]; E2F4 (BIND) [PMID 15525513, 15782160]; ECM1 (IntAct/BioGRID) [PMID 26186194, 28514442, 33961781]; ERBB2 (IntAct/BioGRID) [PMID 31980649]; ESR1 (BIND) [PMID 15304487, 15345050, 16009131]; EWSR1 (IntAct) [PMID 35914814]; FEM1A (BioGRID) [PMID 33961781]; FKBP5 (BioGRID) [PMID 35271311].
CFAP298 interacts with FKBP8 (BioGRID) [PMID 35271311]; FLG (IntAct/BioGRID) [PMID 26186194, 28514442, 33961781]; FMN2 (IntAct) [PMID 35914814]; FOXA1 (BIND) [PMID 16009131]; GLRX (IntAct/BioGRID) [PMID 26186194, 28514442, 33961781]; GM2A (IntAct/BioGRID) [PMID 26186194, 28514442]; GMCL1 (IntAct) [PMID 35914814]; H3-4 (BIND) [PMID 15680324]; H4C1 (BIND) [PMID 15345777]; H4C11 (BIND) [PMID 15345777]; H4C12 (BIND) [PMID 15345777]; H4C13 (BIND) [PMID 15345777]; H4C14 (BIND) [PMID 15345777]; H4C15 (BIND) [PMID 15345777]; H4C16 (BIND) [PMID 15345777]; H4C2 (BIND) [PMID 15345777]; H4C3 (BIND) [PMID 15345777]; H4C4 (BIND) [PMID 15345777]; H4C5 (BIND) [PMID 15345777]; H4C6 (BIND) [PMID 15345777]; H4C8 (BIND) [PMID 15345777]; H4C9 (BIND) [PMID 15345777]; HAL (IntAct/BioGRID) [PMID 26186194, 28514442, 33961781]; HEATR6 (BIND) [PMID 16009131]; HNF4A (BIND) [PMID 14988562].
CFAP298 interacts with HNRNPH1 (BioGRID) [PMID 26344197]; HSPA1A (BioGRID) [PMID 33961781]; HSPA1B (BioGRID) [PMID 33961781]; HSPA2 (BioGRID) [PMID 33961781]; HSPA7 (BioGRID) [PMID 33961781]; HSPA8 (IntAct/BioGRID) [PMID 28514442, 33961781]; HSPBP1 (IntAct/BioGRID) [PMID 28514442]; ILKAP (IntAct/BioGRID) [PMID 26496610]; IRF2BPL (BioGRID) [PMID 35831314]; JUN (BioGRID) [PMID 35271311]; JUP (BioGRID) [PMID 26186194, 33961781]; KLK5 (IntAct/BioGRID) [PMID 26186194, 28514442, 33961781]; KPNA4 (IntAct) [PMID 35914814]; LYN (BioGRID) [PMID 23503679]; MAPK6 (IntAct/BioGRID) [PMID 21900206]; MAU2 (IntAct/BioGRID) [PMID 26496610]; MED1 (BIND) [PMID 15989967]; MED11 (BIND) [PMID 15989967]; MED19 (BIND) [PMID 15989967]; MED21 (BIND) [PMID 15989967]; MED25 (BIND) [PMID 15989967]; NCCRP1 (IntAct/BioGRID) [PMID 26186194, 28514442, 33961781]; NCOA2 (IntAct) [PMID 35914814]; PADI4 (BIND) [PMID 15345777]; PAX6 (IntAct) [PMID 35914814].
CFAP298 interacts with PEX7 (IntAct/BioGRID) [PMID 26186194, 28514442, 33961781]; PGAP2 (IntAct/BioGRID) [PMID 26496610]; PLXNB1 (IntAct/BioGRID) [PMID 26496610]; POF1B (IntAct/BioGRID) [PMID 26186194, 28514442, 33961781]; POLR2A (BIND) [PMID 15899964, 16009131]; PTGER4 (IntAct/BioGRID) [PMID 28298427]; RANBP9 (IntAct) [PMID 35914814]; RBL2 (BIND) [PMID 15525513]; RFX5 (IntAct) [PMID 35914814]; RNASE7 (IntAct/BioGRID) [PMID 26186194, 28514442, 33961781]; RNF111 (IntAct/BioGRID) [PMID 28514442]; RPH3A (IntAct) [PMID 35914814]; RUVBL1 (BioGRID) [PMID 35271311]; RUVBL2 (BioGRID) [PMID 35271311]; SAR1B (BioGRID) [PMID 35271311]; SBSN (BioGRID) [PMID 33961781]; SERPINA12 (IntAct/BioGRID) [PMID 26186194, 28514442, 33961781]; SERPINB2 (IntAct/BioGRID) [PMID 26186194, 28514442, 33961781]; SERPINB3 (BioGRID) [PMID 33961781]; SERPINB7 (IntAct/BioGRID) [PMID 26186194, 28514442]; SERPINB8 (IntAct/BioGRID) [PMID 26186194, 28514442, 33961781]; SNRNP70 (IntAct) [PMID 35914814]; SNX27 (BioGRID) [PMID 34315543]; SP1 (BIND) [PMID 14980218]; SPTBN4 (IntAct) [PMID 35914814].
CFAP298 interacts with STK3 (IntAct/BioGRID) [PMID 26496610]; TAF1 (BIND/IntAct) [PMID 15899964, 35914814]; TGM1 (IntAct/BioGRID) [PMID 26186194, 28514442, 33961781]; TGM3 (BioGRID) [PMID 26186194, 33961781]; TP53 (BIND) [PMID 14980218]; TRIM67 (BioGRID) [PMID 36215168]; TRPS1 (IntAct) [PMID 35914814]; UNC13B (IntAct) [PMID 35914814]; VARS1 (BioGRID) [PMID 35271311]; ZC3H4 (BioGRID) [PMID 35271311]; ZCCHC3 (BioGRID) [PMID 35271311]; ZNF521 (IntAct) [PMID 35914814]; ZNF624 (IntAct) [PMID 35914814]; ZRANB1 (BioGRID) [PMID 35944360].